Organism: Homo sapiens
Source: Enrichr library Virus-Host PPI P-HIPSTer 2020
Set type: human proteins that interact, or are predicted to interact, with a virus or viral protein
Resource: http://phipster.org/

Genes (40):
ITGA4, VCAM1, ARHGEF4, GRB2, ATM, UBD, TERF1, TERF2, CD8A, BAG3, YWHAG, SRC, CSNK2A1, AP2A1, RAD23B, HLA-A, MSN, STAT3, GAPDH, YWHAZ, FN1, SFN, B2M, EP300, YWHAE,
YWHAQ, NPM1, SQSTM1, APP, LILRB1, HLA-C, STAT1, BRCA1, KIR3DS1, TARS1, LILRB2, FLNA, UBC, YWHAH, YWHAB

Gene list: Norovirus GII/Hu/JP/2002/GII.P12_GII.13/Saitama/T80 VP1 (gene: VP1)
